Compound: PD233837
Species: Homo sapiens
Database: Probes & Drugs

Targets (4):
- CYP1A2 (cytochrome P450 family 1 subfamily A member 2): biochemical pActivity 5.1
- CYP2C19 (cytochrome P450 family 2 subfamily C member 19): biochemical pActivity 4.9
- CYP2D6 (cytochrome P450 family 2 subfamily D member 6 (gene/pseudogene)): biochemical pActivity 4.6
- CYP3A4 (cytochrome P450 family 3 subfamily A member 4): biochemical pActivity 5.4
